# Schwann cell, Skeletal muscle

Organism: Homo sapiens
Source: CellMarker 2.0
Tissue: Skeletal muscle
Condition: normal

Marker genes (1):
- CDH19 (cadherin 19): experiment (PMID 32396864)

Cell Ontology: CL:0002573
Papers: A Human Skeletal Muscle Atlas Identifies the Trajectories of Stem and Progenitor Cells across Development and from Human Pluripotent Stem Cells. Cell stem cell 2020 (PMID 32396864)
